# Epistaxis

Organism: Homo sapiens
Source: Harmonizome dataset DisGeNET Gene-Phenotype Associations
Set type: phenotype
Association: gene-phenotype associations curated from genetic association studies
Measurement: genetic association by data aggregation from genome-wide association and other genetic association studies

Bleeding from the nose. (Experimental Factor Ontology, EFO_0003895)

Genes (81):
CACNA1D, ZBTB16, NPM1, STIM1, ITGA2B, MYD88, WIPF1, TET2, PRKACG, EPOR, KCNJ5, HPS6, MYH9, PTPN22, GBA1, ENG, GATA1, ETV6, HLA-DPA1, BCOR, SMAD4, FIP1L1, CTLA4, SBDS, DNAH11,
FYB1, PRTN3, F7, ACVRL1, LYST, HPS4, FGA, GP6, GP1BB, TBL1XR1, TBXA2R, F11, RUNX1, HPS1, RASGRP2, CYP11B2, PRF1, F13B, VWF, NUMA1, NBEAL2, DTNBP1, IRF2BP2, FGG, PRKAR1A,
WAS, SLFN14, GGCX, MPL, IFNG, BLOC1S3, HPS5, STAT3, GP1BA, HLA-DPB1, F13A1, STAT5B, P2RY12, PML, CYP11B1, RARA, TBXAS1, PLAU, TERT, F10, FGB, JAK2, F5, GFI1B, GP9,
NABP1, MCFD2, GDF2, F2, ITGB3, FCGR2C

Link: https://www.disgenet.org/browser/0/1/0/C0014591
